Organism: Canis lupus familiaris
Source: Gene Ontology annotations
Aspect: biological process
Evidence codes: IEA electronic annotation

Genes annotated directly (2):
- IFIH1 (interferon induced with helicase C domain 1): involved in, IEA
- OAS3 (2'-5'-oligoadenylate synthetase 3): involved in, IEA

GO term: MDA-5 signaling pathway
The series of molecular signals initiated by the binding of dsRNA from another organism to the cytoplasmic pattern recognition receptor (PRR) MDA-5 (also known as IFIH1). MDA-5 detects RNA synthesized during viral replication or shed by non-viral pathogens, and triggers a signaling pathway to protect the host against infection, for example by inducing the expression of cytokines.
Identifier: GO:0039530
Synonyms: IFIH1 signaling pathway; MDA-5 signalling pathway; melanoma differentiation-associated gene 5 signaling pathway
Parent terms: is a cytoplasmic pattern recognition receptor signaling pathway
